Organism: Sus scrofa
Source: Gene Ontology annotations
Aspect: molecular function
Evidence codes: IEA electronic annotation

Genes annotated directly (2):
- AMER1 (APC membrane recruitment protein 1): enables, IEA
- LRRK2 (leucine rich repeat kinase 2): enables, IEA

GO term: beta-catenin destruction complex binding
Binding to a beta-catenin destruction complex.
Identifier: GO:1904713
Synonyms: APC-Axin-1-beta-catenin complex binding; Axin-APC-beta-catenin-GSK3B complex binding; BDC binding; beta-catenin degradation complex binding
Parent terms: is a protein-containing complex binding
